neurodevelopmental disorder with speech delay, movement abnormalities, and seizures
Caenorhabditis elegans, Alliance of Genome Resources disease annotations

An autosomal dominant intellectual developmental disorder characterized by motor delay with mildly delayed walking, variably impaired intellectual development with poor or absent speech, behavioral abnormalities, early-onset seizures, and movement abnormalities, including tremor, ataxia, and dyskinesias that has material basis in heterozygous mutation in the UNC13A gene on chromosome 19p13.

Identifier: DOID:0061253
Parent terms: is a autosomal dominant intellectual developmental disorder
Evidence codes: IEA electronic annotation

Associated genes (1):
- unc-13 (Phorbol ester/diacylglycerol-binding protein unc-13;Protein kinase C): implicated via orthology, IEA based on UNC13A (Hsa)
